Gene set: GOMF_IMMUNOGLOBULIN_BINDING
Species: Homo sapiens
Database: MSigDB 2026.2.Hs, GO molecular function
Description: immunoglobulin binding
Exact source: GO:0019865

Members (28):
- FCAR (Fc alpha receptor)
- PIGR (polymeric immunoglobulin receptor)
- FCGR1BP (Fc gamma receptor Ib, pseudogene)
- C1QB (complement C1q B chain)
- C1QC (complement C1q C chain)
- UMOD (uromodulin)
- LILRA2 (leukocyte immunoglobulin like receptor A2)
- FCMR (Fc mu receptor)
- FCGR2C (Fc gamma receptor IIc (gene/pseudogene))
- LGALS3 (galectin 3)
- AMBP (alpha-1-microglobulin/bikunin precursor)
- FCER1A (Fc epsilon receptor Ia)
- MS4A2 (membrane spanning 4-domains A2)
- FCGRT (Fc gamma receptor and transporter)
- FCGR2A (Fc gamma receptor IIa)
- C1QA (complement C1q A chain)
- MS4A1 (membrane spanning 4-domains A1)
- HRG (histidine rich glycoprotein)
- FCGR1A (Fc gamma receptor Ia)
- PIP (prolactin induced protein)
- GRIA1 (glutamate ionotropic receptor AMPA type subunit 1)
- CD22 (CD22 molecule)
- FCER1G (Fc epsilon receptor Ig)
- CD4 (CD4 molecule)
- FCGR2B (Fc gamma receptor IIb)
- VWF (von Willebrand factor)
- FCER2 (Fc epsilon receptor II)
- JCHAIN (joining chain of multimeric IgA and IgM)
